Disease: achalasia
Species: Caenorhabditis elegans
Database: Alliance of Genome Resources disease annotations
Description: An esophageal disease that is characterized by an inability of the esophagus to move food toward the stomach resulting from the lower esophogeal sphincter not fully relaxing during swallowing.
Identifier: DOID:9164
Synonyms: achalasia of cardia; achalasia of esophagus; achalasias; cardiospasm; cardiospasms; esophageal achalasia
Parent terms: is a dyskinesia of esophagus
Child terms with annotated genes: neurodevelopmental disorder with achalasia, polyneuropathy, and alacrima (1); Familial Esophageal Achalasia (1)
Evidence codes: IEA electronic annotation

Associated genes (4):
- bud-13 (BUD13 homolog): implicated via orthology, IEA based on BUD13 (Hsa)
- dhrr-1 (G_PROTEIN_RECEP_F2_4 domain-containing protein): implicated via orthology, IEA based on VIPR1 (Hsa)
- ifc-1 (Intermediate filament protein ifc-1): implicated via orthology, IEA based on Lmna (Mmu)
- lmn-1 (Lamin-1): implicated via orthology, IEA based on Lmna (Mmu)

Further genes annotated to more specific terms (2):
- npp-22 (Nucleoporin ndc-1)
- Y47D9A.1 (Nucleotidyl transferase domain-containing protein)
